Organism: Homo sapiens
Source: Enrichr library PFOCR Pathways 2023
Set type: genes read from a pathway figure of a published paper
Resource: https://pfocr.wikipathways.org/

Genes (13):
ORC2, PCNA, SMAD4, CDK2, MDM2, SMC3, SKP2, DBF4, E2F1, E2F4, CDC25A, CDK7, RAD21

Set: PMC5578024 F8
Study: PMC5578024
